Organism: Homo sapiens
Source: SMPDB, Enrichment Map gene sets

Genes (16):
BHMT DNMT1 CHDH MSRB3 MTHFR MARS1 IL4I1 MAT2A MSRB2 CBS SRM CTH AMD1 MTAP MAT2B SHMT1

Pathway: Glycine N-Methyltransferase Deficiency
Identifier: SMP0000222
